# Behcet's disease

Organism: Homo sapiens
Source: Enrichr library Rare Diseases GeneRIF ARCHS4 Predictions
Set type: genes associated with a disease
Resource: https://www.ncbi.nlm.nih.gov/gene/about-generif

Genes (200):
SQOR, TICAM1, VSIR, SMAP2, CCRL2, SBNO2, NCF2, FPR1, HELZ2, TAP1, MYD88, NCF4, MOB3C, THEMIS2, IL6R, PLEKHO2, FCGRT, CDC42SE1, IRF1, STX11, TYROBP, TNFRSF1B, CD4, RIN3, ELF4,
IFNGR2, LAPTM5, PIK3AP1, CCR5, AP5B1, NCF1C, MPEG1, NINJ1, MYO1G, AKNA, STXBP2, GRN, CYBA, DHX58, PFKFB3, FMNL1, LCP2, SIGLEC5, TOM1, SPI1, STK40, TCIRG1, RNF19B, LGALS9, CLEC7A,
ADORA2A, ALOX5, IFI30, EHBP1L1, NOD2, ZC3H12A, NFKB2, PPM1M, PIK3R5, C3AR1, TLR2, AOAH, HK3, CD53, ACSL1, RELB, NLRC5, PLCB2, FCER1G, C5AR1, WAS, HLA-E, TMEM127, PTPN6, EHD1,
LILRB3, APBB1IP, TNFRSF14, MYO9B, SECTM1, PLAUR, ZDHHC18, ADAM8, CYTH1, EMILIN2, ICAM1, LCP1, PTPRE, NFKB1, ADCY7, CD68, PRKCD, NADK, VAV1, ARHGAP45, SIRPA, EFHD2, MGAT1, CD300LB, HLA-A,
MX2, CASP5, LILRB4, FGR, ADGRE2, CYBB, LILRB2, IL10RA, CSF2RB, LRRC25, GNAI2, PARP12, DOCK2, IL17RA, IL4R, SOCS3, CTSS, EVI2B, CEBPB, NPL, LYN, SLC11A1, DPEP2, BCL3, IRF5,
RHOG, ARHGAP30, SIGLEC9, LILRA6, NCF1, APOBR, SIGLEC14, LSP1, AQP9, NFAM1, GMIP, CASP4, CHST15, TNIP1, PTAFR, TLR8, PILRA, CFP, OGFR, NCKAP1L, SLC15A3, LILRB1, NCF1B, TGFB1, FPR2,
AMPD3, ARHGAP27, SLC43A2, PARP10, PIK3CD, SLAMF7, ELL, TNFAIP2, ARHGAP25, ARAP1, SIGLEC1, GBP2, RASSF5, HCK, CCR1, MYO1F, VASP, ADA2, ITGAM, PPP1R18, TLR4, LITAF, GPSM3, ITGAX, UNC93B1,
SELPLG, RNF149, ABTB1, ARRB2, HLA-B, CORO1A, CYTH4, MAN2B1, ADGRE5, GPR132, PLEKHO1, CLEC4E, TRIM25, CTSZ, CD14, RPS6KA1, CD274, GPR84, TRAF1, TBXAS1, OSCAR, HCLS1, TYMP, STAT6, WIPF1
